Organism: Sus scrofa
Source: Gene Ontology annotations
Aspect: biological process
Evidence codes: IEA electronic annotation

Genes annotated directly (1):
- ADARB1 (adenosine deaminase RNA specific B1): involved in, IEA

Further genes annotated to more specific terms (12):
A0A287A3I4 A0A8D1IP51 A1CF ADAD1 ADAD2 ADAR ADARB2 ADAT2 AICDA APOBEC1 APOBEC2 RBM47

GO term: base conversion or substitution editing
Any base modification or substitution events that result in alterations in the coding potential or structural properties of RNAs as a result of changes in the base-pairing properties of the modified ribonucleoside(s).
Identifier: GO:0016553
Synonyms: base conversion/substitution editing
Parent terms: is a RNA modification
Child terms with annotated genes: adenosine to inosine editing (6); cytidine to uridine editing (7)
